Organism: Homo sapiens
Source: miEAA, GO Annotations indirect mature

microRNAs (3):
hsa-miR-23a-3p, hsa-miR-338-5p, hsa-miR-200c-3p

microRNA set: lysophosphatidic acid receptor activity (GO:0070915)
